Gene set: cystine
Species: Homo sapiens
Database: Harmonizome dataset GeneRIF Biological Term Annotations
Set type: biological term
Association: gene-biological term associations from literature-supported statements describing functions of genes
Measurement: association by literature curation

Genes (15):
- AKR1C4 (aldo-keto reductase family 1 member C4)
- BAK1 (BCL2 antagonist/killer 1)
- CARTPT (CART prepropeptide)
- COL3A1 (collagen type III alpha 1 chain)
- CTNS (cystinosin, lysosomal cystine transporter)
- GDF5 (growth differentiation factor 5)
- IGF1 (insulin like growth factor 1)
- MUC2 (mucin 2, oligomeric mucus/gel-forming)
- NFE2L2 (NFE2 like bZIP transcription factor 2)
- SLC3A1 (solute carrier family 3 member 1)
- SLC7A11 (solute carrier family 7 member 11)
- SLC7A9 (solute carrier family 7 member 9)
- TGFB1 (transforming growth factor beta 1)
- VEGFA (vascular endothelial growth factor A)
- VWF (von Willebrand factor)
